# PMC9307778-41467 2022 31919 MOESM8 ESM.xlsx-CRISPRI SCREEN FDR0 1 SE Down-Unnamed 14

Organism: Homo sapiens
Source: Enrichr library Rummagene signatures
Set type: gene sets mined from supplementary tables of open-access papers
Resource: https://rummagene.com/

Labelled down (11):
BAIAP2 CSRNP1 EEIG1 EGR1 GDF15 KBTBD4 MIER2 NBEAL2 TCIM WDR25 ZYX

Study: PMC9307778
